Disease: Hemiplegic migraine
Species: Homo sapiens
Database: DisGeNET, all sources
UMLS: C0270862
Class: Disease or Syndrome

Score 0.1 to 0.3 (3):
ATP1A2 CACNA1A PRRT2

Score below 0.1, mostly text-mined (7):
- SCN1A (sodium voltage-gated channel alpha subunit 1)
- SLC2A1 (solute carrier family 2 member 1)
- ATP1A3 (ATPase Na+/K+ transporting subunit alpha 3)
- KCNA1 (potassium voltage-gated channel subfamily A member 1)
- KCNA5 (potassium voltage-gated channel subfamily A member 5)
- KCNA6 (potassium voltage-gated channel subfamily A member 6)
- PNKD (PNKD metallo-beta-lactamase domain containing)
